Structure: roof plate neural tube region
Species: Danio rerio
Database: Alliance of Genome Resources curated wild-type expression
Description: Roof plate that is part of the neural tube.
Identifier: ZFA:0001436
Parent terms: is a anatomical entity; is a portion of tissue; part of neural tube; part of roof plate
Aspect: zebrafish anatomy

Genes expressed here (5):
- bnc2 (basonuclin zinc finger protein 2): (Segmentation:20-25 somites, RNA in situ) PMID:19956727; (Pharyngula:Prim-5, RNA in situ) PMID:19956727
- neo1a (neogenin 1a): (Segmentation:20-25 somites, RNA in situ) PMID:15081375
- sema3d (sema domain, immunoglobulin domain (Ig), short basic domain, secreted, (semaphorin) 3D): (Segmentation:26+ somites, RNA in situ) PMID:16280593
- unc5b (unc-5 netrin receptor B): (Pharyngula:Prim-5, RNA in situ) PMID:17708418
- zbtb10 (zinc finger and BTB domain containing 10): (Pharyngula:Prim-5, RNA in situ)
